Blood Flow Velocity
Homo sapiens, Harmonizome dataset dbGAP Gene-Trait Associations

disease cluster belonging to disease group cardiovascular (Genetic Association Database)

Set type: trait
Association: gene-trait associations curated from genetic association studies
Measurement: genetic association by data aggregation from genome-wide association and other genetic association studies

Genes (26):
- LRMDA (leucine rich melanocyte differentiation associated)
- RAP1GDS1 (Rap1 GTPase-GDP dissociation stimulator 1)
- FMN1 (formin 1)
- TCP1P2 (t-complex 1 pseudogene 2)
- EYA2 (EYA transcriptional coactivator and phosphatase 2)
- LIPC (lipase C, hepatic type)
- NRXN3 (neurexin 3)
- PPP2R2B (protein phosphatase 2 regulatory subunit Bbeta)
- OLFM3 (olfactomedin 3)
- DENND2B (DENN domain containing 2B)
- STAMBPL1 (STAM binding protein like 1)
- CDC73 (cell division cycle 73)
- B3GALT2 (beta-1,3-galactosyltransferase 2)
- EFNA5 (ephrin A5)
- ETV6 (ETS variant transcription factor 6)
- PTPN14 (protein tyrosine phosphatase non-receptor type 14)
- SPRN (shadow of prion protein)
- CYP2E1 (cytochrome P450 family 2 subfamily E member 1)
- BORA (BORA aurora kinase A activator)
- TCF12 (transcription factor 12)
- COL26A1 (collagen type XXVI alpha 1 chain)
- PDE5A (phosphodiesterase 5A)
- WWOX (WW domain containing oxidoreductase)
- PDE4B (phosphodiesterase 4B)
- SCEL (sciellin)
- OPRD1 (opioid receptor delta 1)
